PKD1 (protein kinase D1)
Homo sapiens, KEA3, NetworKIN library

Content: substrates predicted by NetworKIN

Predicted substrates (92):
PIK3CD, PRKD2, MAPK8, GOLGA4, BCOR, PKD1, PLEK, TG, BRAF, TRAF7, TLR5, ABL2, CERT1, BTK, SLC9A1, CREB1, SRC, JUN, CTTN, YWHAZ, MYC, TSC2, CD4, PI4KB, INSR,
PRKCH, MEF2D, HDAC4, KIAA0319, RHOA, SLC5A5, GATA1, CORO1B, YWHAQ, PKD2, AKAP11, IGF1R, CFL1, PRKCE, BCL6, RAB4A, RIN1, PIKFYVE, NCOR2, TP53, AVPR2, MARCKS, PTGS2, LIMK1, CGN,
CSN3, TNNI3, SOS1, OFD1, KIDINS220, PRKD1, CORO7, NCOR1, PI4KA, CASKIN1, PSMA6, SUPT7L, EP300, HDAC7, HSPB1, OSBP, SLC2A1, CDH1, IRS2, RAB5A, WASF2, EPAS1, ESR1, YWHAB, IRS1,
PXN, TRPV1, CREBBP, MEF2C, EGFR, MTOR, COPS4, SSH1, SYK, GJA1, PAK4, TBL1X, XPO1, MAPK9, PPP1R14A, GRB10, AR
